Term: congenital generalized lipodystrophy
Species: Homo sapiens
Database: DISEASES (Jensen lab), knowledge channel; confidence from 1 to 5
Description: A lipodystrophy that is characterized by extreme scarcity of subcutaneous fat, muscular hypertrophy, fatty liver, hypertriglyceremia and metabolic complications including insulin resistance.
Identifier: DOID:0050585
Synonyms: Berardinelli Seip congenital lipodystrophy; Berardinelli Seip syndrome; Berardinelli syndrome; Brunzell syndrome; Brunzell syndrome (with bone cysts); congenital generalized lipodystrophies
Parent terms: is a autosomal recessive disease; is a physical disorder; is a complete generalized lipodystrophy

Genes annotated directly (2):
- KCNJ6 (potassium inwardly rectifying channel subfamily J member 6): confidence 4, UniProtKB-KW
- PCYT1A (phosphate cytidylyltransferase 1A, choline): confidence 4, UniProtKB-KW

Genes annotated directly: confidence 5, MedlinePlus | confidence 4, UniProtKB-KW (4):
BSCL2, CAV1, CAVIN1, AGPAT2
